# Cervical platyspondyly

Organism: Homo sapiens
Source: Human Phenotype Ontology gene annotations

A flattened vertebral body shape with reduced distance between the vertebral endplates affecting the cervical spine.

Genes with this phenotype in their diseases (4):
- DHX37 (DEAH-box helicase 37): neurodevelopmental disorder with brain anomalies and with or without vertebral or cardiac anomalies (OMIM:618731, 1/5)
- SLC13A1 (solute carrier family 13 member 1): hyposulfatemia with skeletal dysplasia (OMIM:621654, 1/1)
- TRPV4 (transient receptor potential cation channel subfamily V member 4): Spondylometaphyseal dysplasia, Kozlowski type (ORPHA:93314, occasional)
- FUCA1 (alpha-L-fucosidase 1): fucosidosis (OMIM:230000)

Identifier: HP:0004558
Synonyms: Flattened cervical vertebral bodies
Parent terms: is a Platyspondyly; is a Abnormal cervical spine morphology
